Organism: Rattus norvegicus
Source: Rat Genome Database disease ontology annotations
Evidence codes: ISO sequence orthology

Genes annotated directly (1):
- Trh (thyrotropin releasing hormone): ISO from CTD PMID:416961

Disease: Stupor
A state of reduced sensibility and response to stimuli which is distinguished from COMA in that the person can be aroused by vigorous and repeated stimulation. The person is still conscious and can make voluntary movements. It can be induced by CENTRAL NERVOUS SYSTEM AGENTS. The word derives from Latin stupere and is related to stunned, stupid, dazed or LETHARGY.
Identifier: DOID:9006315
Synonyms: Narcosis
Parent terms: is a Unconsciousness
